embryonic/larval Malpighian tubule Type I cell
Drosophila melanogaster, Alliance of Genome Resources curated wild-type expression

Type I cell of the embryonic/larval Malpighian tubules.

Identifier: FBbt:00001906
Synonyms: larval Malpighian tubule principal cell; larval Malpighian tubule Type I cell; PC
Parent terms: is a embryonic/larval specialized Malpighian tubule cell; is a Malpighian tubule Type I cell

Genes expressed here (7):
- Ilp5 (Insulin-like peptide 5): (third instar larval stage, immunohistochemistry) PMID:21572965; (third instar larval stage, RT-PCR) PMID:21572965
- Trpm (Transient receptor potential cation channel, subfamily M): (third instar larval stage, immunohistochemistry) PMID:20463899
- CapaR (Capability receptor): (larval stage, immunohistochemistry) PMID:22253819
- hth (homothorax): (embryonic stage 16, immunohistochemistry) PMID:23821438
- pHCl-2 (pH-sensitive chloride channel 2): (adult stage, in situ reporter) PMID:27172217; (third instar larval stage, immunohistochemistry) PMID:32269334; 1 more
- Dh31-R (Diuretic hormone 31 Receptor): (larval stage, immunohistochemistry) PMID:15781884
- Mvl (Malvolio): (third instar larval stage, immunohistochemistry) PMID:16651563
